Organism: Homo sapiens
Source: TFLink, small-scale evidence

Targets (1):
- KRAS (KRas proto-oncogene, GTPase): inferred by curator [IntAct_via_DoRothEA]; PMID 15897875, 24234451

Transcription factor: ESX1 (ESX homeobox 1)
